microRNA set: GACUCAC
Species: Mus musculus
Database: miEAA, miRBase Seed family mature

microRNAs (1):
- mmu-miR-1191b-3p
